Set: Top 500 down genes for SARS-CoV-2 infection Day 2 in ferret nasal turbinates from GSE160824
Species: Homo sapiens
Database: Enrichr library COVID-19 Related Gene Sets 2021
Study: GSE160824
Set type: gene sets from coronavirus studies: infection signatures, host interactors and screen hits
Resource: https://maayanlab.cloud/covid19/

Genes (406):
TRIM24, HMCN1, CDKL5, RPL26, TRIQK, ZG16B, BRCA2, NPM3, LPO, TNMD, RPL32, NPHP3, SAAL1, FCHO2, SULF1, ALDH1A2, PPP2R5A, OSR2, GNG11, PAX9, RPAP2, RASGRP3, ELP4, DCHS2, SLC38A6,
ZNF292, SLC35A1, RPL37, CRBN, ORC4, SMARCA1, DNAJC12, HECTD2, PCSK5, NEXN, ZNF248, MIOS, ITGA1, RPL10, HFM1, CCDC178, PTGS2, CCNL1, NEDD4, TOP2B, MOBP, MEPE, IMPDH2, CD109, SLC9A9,
MEF2A, GNE, MAP3K1, HES1, PNPLA1, LAMA2, KRT4, SCARA5, PAN3, KCNA6, COL2A1, PLCB1, NCKAP1, VGLL3, CD36, DAB2, WDR75, NTRK3, ARHGAP42, ZNF518A, RAB34, CALCRL, TFPI, TMEM161B, ABI3BP,
DAPK2, RBM45, ATP2A3, PRPF39, SESTD1, FOSB, GLS, NOX4, MMP2, COL10A1, RPL34, PRKCE, C1QTNF7, VSTM4, RPS11, PLK2, TTC39A, MTFMT, ENPP2, POSTN, SLC4A7, PAXBP1, NBEAL1, LRIG3, KCNA1,
DHX40, NRIP1, RRAGB, GRB10, UTRN, COL21A1, RHAG, GJA4, ADAMTS6, KERA, SLC17A5, ZC3H10, DSG3, ADAMTS9, ZNF644, CLEC3B, RBM46, ITM2A, ZNF365, BICD1, CCNH, ANKRD31, TMEM200A, HBS1L, SYT16,
THRB, DACT3, INPP4B, ARHGAP29, GRID1, CDK8, LGALS3, TBL1XR1, PDE2A, ZNF449, EXOSC8, CEP44, RETNLB, LRCH3, NAV3, CRYL1, HMGN3, GPC6, SYCP2, COL14A1, FRMD6, SLCO1C1, ADAMTS20, ANKRD28, MTMR11,
BICC1, DIAPH2, JUN, METTL25, ZNF326, B4GALT6, RHOJ, C2CD5, CNTLN, LTBP1, SLC25A12, COL12A1, KRIT1, NID2, SRSF11, RIMKLB, RAPH1, PHLDB2, NCMAP, IGSF10, GRIA3, BPIFA3, PHF14, CAMK1G, SNTA1,
COPS4, RNPC3, ADGRA3, ATR, FHL5, GTF2A1L, TMEM25, ARGLU1, SPAG9, DCN, WRN, VEGFC, LDB2, TBC1D19, AMPD3, POT1, FSD1L, RPS8, GLMN, PXDNL, RPS14, CFAP47, SDC1, RDH10, SENP6,
PDE1A, STON1, SLITRK6, SRSF12, ACOT12, ACSM5, RBM39, PLEKHH2, RPS6, STPG2, PPP1R12A, ANKRD50, CCDC15, ICE2, ALX1, ZDHHC17, ADAMTS5, ITIH3, PSPC1, RAD51B, ZMYM4, ADGRF2P, MERTK, SLC25A36, ARHGAP10,
CCAR1, CNR1, MRPL39, PDGFRA, ITGA8, DPH6, ARHGAP28, JMJD1C, ADAM32, CPXM1, SFPQ, HPS5, WASF3, PRKD1, SLC16A7, ANGPTL7, CNKSR2, DNASE2B, RP1, HOOK1, ABCA12, SLC40A1, TARBP1, SERTAD4, ZBED5,
ZFP37, N4BP2, TMPRSS2, THSD7A, ETFDH, PHF20L1, TBX3, SOX5, PALMD, SPARCL1, TBX2, ZNF521, TMPRSS11D, ORC5, BLTP3B, IER2, USH2A, TMTC2, SYNPO2, RPL31, SNCAIP, SLC25A21, MYO9A, SSPN, KDM6A,
PPIP5K2, TENM3, SERPINB2, CCDC80, ITIH4, BLID, COQ3, FNDC1, DAPL1, FAM135A, FOS, SREK1, EVI5, RPS13, ZNF280D, RYR3, NAE1, GORAB, COMP, GARNL3, ZEB1, PRKG1, JCHAIN, LAMA4, LRRK2,
ERC2, NETO2, PTPN20, LIX1, CDO1, RECQL, RIF1, SMARCAD1, VCL, CCDC102B, FOXP2, TTC13, KANSL1L, BNC2, ZBTB20, ZNF280C, CARF, MOGAT1, RBM26, UBE2E3, RNF144A, PDE3A, GNAQ, PKD2, CEP192,
LRRC40, GEN1, KLHL23, GHR, FAM13C, CEP85L, RAPGEF4, LGI1, FOLH1B, PDE8B, NAALADL2, CLK4, PRTG, POF1B, RHOT1, PDS5B, TTC28, GPR21, DTWD1, ESYT2, CCSER2, TTC21B, KLHDC2, PCMTD1, FAM76B,
DLC1, FHL1, PRRX1, DUSP1, CCNT2, KITLG, MMP14, YBX2, PDILT, PRPF38B, TMEM38A, HSD17B2, RPL14, SGCG, ZSWIM6, FAT4, CCDC28A, GP2, DGKH, KIT, ST6GALNAC3, SESN1, ASPN, KRT23, RPP30,
RASA1, HCFC2, MORC4, RUNX1T1, DGKB, PDE4D, FBLN5, STAG1, ZNF285, PIK3R6, TFAP2A, ARHGAP6, ZCCHC7, CCL28, FYTTD1, MPDZ, PTPRD, ZDHHC13, STK32B, SOS2, ZRANB2, IPO11, SCN2A, SFRP2, ENDOU,
NR3C1, MCM8, ITGB3BP, TENM1, RRH, SLIT2
